Organism: Homo sapiens
Source: Harmonizome dataset GeneRIF Biological Term Annotations
Set type: biological term
Association: gene-biological term associations from literature-supported statements describing functions of genes
Measurement: association by literature curation

Genes (9):
CCNB1, UCP2, F7, CDK1, MIR133A1, CDK5R1, CASP8, CDK5R2, KPNA2

Gene list: p10
